# EEF1B2

Organism: Homo sapiens
Source: Harmonizome dataset Pathway Commons Protein-Protein Interactions
Set type: interacting protein
Association: protein-protein associations from low-throughput or high-throughput protein-protein interaction data
Measurement: association by data aggregation

eukaryotic translation elongation factor 1 beta 2. This gene encodes a translation elongation factor. The protein is a guanine nucleotide exchange factor involved in the transfer of aminoacylated tRNAs to the ribosome. Alternative splicing results in three transcript variants which differ only in the 5' UTR. [provided by RefSeq, Jul 2008] (NCBI Entrez Gene Database, 1933)

Genes (1627):
PRKCI, ASPH, KRT19, SRSF5, MEMO1, RPL14, RPS20, SERPINB4, TMEM205, MATR3, SUMO2, LCP1, DRG1, RPL19, TMEM109, HIP1, RPL11, RPL18, LAMP1, HBG1, CUL5, CSTF3, RBMX, EIF5A2, SRSF11,
PRPF38B, CALM1, PLOD3, APP, SLC25A6, VAMP3, SLC1A5, MAPRE1, MRPS23, INPPL1, UQCRC2, FKBP4, UFM1, SFN, KPNB1, RCC2, HBZ, TARS2, ARPC3, RPS23, PHB2, CPSF2, RRP12, CNOT1, CCDC124,
RAB11FIP5, WDFY3, CCDC85C, RPS14, UTP14A, KRT76, DDX27, ACACB, PIK3R2, DDOST, PWP1, HYOU1, ERLIN1, ACTR6, GARS1, PABPN1, TRIM45, MFAP2, GABARAPL2, NASP, R3HCC1, DDX24, HSP90AA2P, ZFP91, ATP6V1B2,
SLC25A1, HUWE1, PTBP1, JUN, IQCH, HBG2, MARCKS, PPP2R5C, ACOT8, EIF6, AARS1, RPL7A, MYL12A, RPL7L1, TTN, RPS26, PPP1R10, SF3B3, CHTOP, PABPC1, RACK1, SNRNP27, PHF5A, SPTBN1, RBM7,
SNRPF, ZNF510, EPDR1, IGF2R, ATP5MK, DDX21, TMEM160, KHSRP, IDI1, YARS1, HSPH1, ZNF638, SERPINH1, RAD23A, VARS1, AAK1, P3H1, RPSA, ELAVL1, RPS24, POLR2E, STAT3, LASP1, DDX18, NEK9,
STRIP1, G3BP1, PAFAH1B2, SIK2, EEF1A1, NUP88, SMARCA5, MCCC1, DDX54, ITGAV, LSM2, CTPS1, SMC4, RPL12, PYCR3, BLVRB, GID8, IGHM, ARF6, ATG5, GMPS, VCL, ANKHD1, PCCA, HNRNPH1,
PUS1, ADAR, DBN1, UBE2NL, BOLA2, RPL10A, FUS, DNAJB1, KRT8, PPP2R1B, EIF3E, STAT2, JUP, MRPS27, IGF2BP2, ATP5MG, KIDINS220, NAA15, XPOT, FXR1, CPSF7, EIF4A1, FAM186B, ACOT13, TRMT6,
IGKV1-5, CAVIN3, RAB5C, KRT16, EXOSC3, ATG4B, CLPP, S100A7, CLIC1, CD4, PA2G4, DIMT1, RPL22, SCRIB, NDUFB4, SND1, DRD3, CBR1, ILK, IRS4, CRKL, EBNA1BP2, PHGDH, C18orf32, RTCA,
SYNJ2BP, MRPS18B, SSR1, SLC25A10, ANXA4, TNS2, PCBP1, NUP155, RPS17, TIA1, UCK2, SLC2A1, PUM1, RAN, RPL26L1, ME2, PDCD6IP, EIF3A, PRPF3, XRCC5, VTN, SLC25A18, PSMA1, RAB39A, TFRC,
POLDIP2, PCYOX1, MLLT11, VIM, GTPBP4, TSR1, FLCN, HNRNPR, PTCD3, PTGES3, CLIC2, HSPA4, KRT78, PPT1, RFC4, ATP5PO, H1-1, TNPO2, HEATR1, APRT, COXFA4, RBM4, CSE1L, PSMC6, PGAM1,
NDUFA8, NBR1, EPN1, ANKFY1, MIF, RAP2B, NFKB1, STON2, ERO1A, ATP5F1D, PACS1, DNAJC10, RBM42, PSMD13, RPL35A, PMVK, BRIX1, OLA1, NT5C, TGM2, TUT4, ELOB, HSPA9, AHSA1, DOK1,
MSH6, UTP18, KANK2, TUBA1C, TUBB3, SRP14, FDFT1, QPCT, DNAJA4, FSCN1, PNKD, VDAC2, NIPSNAP2, RUVBL2, SRM, OGT, PSMB1, SLC16A1, QARS, AP2A2, SF3B2, SEPTIN9, PPP2CB, PSMC4, TIAL1,
GLB1, KRT24, CCDC86, RANBP2, CDIPT, ATP5ME, ARF3, PDIA4, KRT32, ARHGEF1, HSPA4L, HNRNPH3, ACOT11, CPNE1, MCM4, CPSF1, SUPT16H, PARP4, NUDC, MARS1, CHD4, VSIG8, LMNA, NDUFS1, H1-2,
PSD4, RSU1, TUBA1A, SMARCB1, EIF3G, SRSF10, GUCY2F, MDP1, KIF2C, HCFC1, CELF2, PPIL1, DNMT1, RAB7A, LYPLA2, CDK4, NUP214, H4C6, HNRNPF, SNRPD2, EPHX1, ADRB2, RCN2, MRPL22, DMAC2L,
PAXX, UBAP2L, MAPK1, ACP1, CTSD, COPA, SRSF9, SRP9, HSDL2, GPI, HSPB1, CNBP, TGM3, RTRAF, EIF3L, NDUFS7, TRMT61A, STOML2, SNRPA, RBBP6, MTRES1, RPL6, ATP5PB, TMED2, STMN1,
H1-5, CALML5, SSBP1, RALY, RPL36, F7, HNRNPL, RMDN1, SOD2, CFL1, HBA2, RPS21, CUL9, AP2A1, COA6, SUPT5H, LYPLA1, CUL2, AKAP8, POLR2B, MRPL9, HSP90AA1, SDF4, CNN2, NAP1L1,
IMP3, UPF1, CARM1, TMEM33, RNH1, SF3A1, SNRPA1, USP39, THRAP3, SNRPC, FLNC, CLNS1A, ZW10, POLR1G, CNN3, DYNC1H1, PUF60, HDLBP, PSMA5, CKAP5, SNRPD1, SNCA, NOP53, CAVIN1, GAR1,
EEF1D, PDCD6, ANK2, SMCHD1, MRPS7, H2AZ2, PABPC4, SLTM, CEPT1, KCNH2, HAT1, KRT75, TRIM28, GTF2B, SF3A2, PSPC1, ECH1, ACOX1, ACTN1, AP2S1, EIF4A2, NOP2, CAPRIN1, RPS3, RAP1B,
DHCR7, ERLIN2, PSMA3, RAB21, MARK2, NIPSNAP1, RAB11A, HM13, MCM3, PRH2, DPF2, FBXO6, TPI1, MRPS2, PRDX6, CLTC, CSNK2B, S100A16, ESYT1, DDRGK1, PCNA, NUDT21, LIN7A, PSMD12, CCT8,
NOP16, SNU13, TOP2A, RFC5, POLR2H, CCT2, SLIRP, NOMO3, PFN2, EXOSC5, KCTD12, MPP1, MAP1LC3B, ZYX, ATP1A2, EDC4, NIF3L1, OXR1, IPO5, SEC24C, ENO1, AAMP, HIKESHI, GNL3, PGK1,
TLN1, EXOSC2, UNC80, PLS3, STXBP3, PPIA, EIF2S1, RFC1, RPA2, KRT13, TRAPPC3, GGH, PRDX3, H2BC7, PTPN23, GALE, BYSL, CBL, ATXN2L, CAPZB, ERP29, KRT6C, HSPE1, WDR77, HSPA1B,
KRT2, RPL4, RAC1, FEN1, U2SURP, CACYBP, UBA1, PRSS1, HNRNPA2B1, FOXK2, LGALS3BP, DDX50, RRS1, CPAP, FUBP3, FOXK1, EFTUD2, CDK1, FBL, KRT80, CAT, GYG1, HNRNPUL2, RPN1, USP15,
EIF3M, MTDH, SNRPG, G6PD, RPS29, PRPF39, SAR1A, IMMT, HDAC1, H3-4, RPS3A, EPPK1, GABARAP, SAR1B, MRPL48, SDCBP, NDUFA9, ALB, TMX1, POLR2A, NOC3L, H2BC13, HSPA5, SEC24B, EIF5B,
GLRX3, TMPO, KRT35, SNRPB, EEF2, EEF1A2, PKM, PCCB, RASSF5, NME1, DLST, GART, SFXN1, CBX3, CUL1, SEC22B, RPL15, TECR, SCO2, BUB3, SRPRB, PPP6C, MCM6, TUBB4A, IGF2BP1,
CDCA4, AKR1C1, C3, MRPS35, EIF4A3, ITGB1, ALDH9A1, RPS27L, CCDC47, STRN4, SMARCA4, CHCHD6, HIP1R, MMS19, PRKAA1, ABCE1, HNRNPA3, DHRS7B, ALDH1B1, TPR, UQCRH, MAD2L1, RANBP1, APOE, NUP205,
RBM12, RPL37A, CIRBP, SMARCC2, AGL, NUDT1, HP1BP3, H1-4, MDN1, CD2AP, DDX47, UBE2L3, SYNGR1, EIF3I, HNRNPCL1, CPT1A, THBS1, UBE2C, VASP, SGPL1, DDX3X, PRDX4, COPE, NDUFV2, CSNK2A2,
DDX6, PDIA3, AGO2, SNRPD3, AHNAK, PSMD6, ACTN4, HSPA6, HSPA8, H2BC11, YWHAB, HCFC2, DAB2, MAIP1, CLTB, WDR5, GAPDH, GSTP1, TGM1, SKA3, NECAP2, RARS1, FASN, ARF5, TXNDC5,
TXNDC12, PPP1CA, BAG4, CTSA, SPTAN1, DDX41, YBX3, RPL32, FAM91A1, LRPPRC, HNRNPUL1, POLR2C, TNPO1, RANBP9, RSL1D1, ITSN2, PLRG1, SARS1, BTF3L4, PPP2CA, AFG3L2, VPS26A, HSPBP1, ALDOA, RAB6A,
CLTCL1, SEC24A, NTPCR, AURKB, SAMHD1, MRPS31, CANX, HMGA1, RPL27, NAPG, MTFMT, FLNB, SDHA, PAICS, RPS6, BCKDHA, PHB1, DNAJC7, YAE1, RBM25, PPP2R1A, AZGP1, SART3, LONP1, LARP1,
TRA2A, BROX, GSTK1, CDC42, APOBEC3C, C1QBP, YWHAG, TFAM, AIFM1, MYO18A, TIMM10, IKBKE, RPS11, BMP2K, PCMT1, EIF3B, RPL38, HSP90AB2P, DHX16, GNB1, NARS1, EPS15, VPS28, ARF1, PRDX1,
NUDT16L1, S100A8, GFM1, SERPINB13, NPM1, PSMG1, M6PR, TIMP1, PDAP1, GRPEL1, FERMT3, PLK1, HSPA7, TXN, IGHG1, DDX3Y, HSP90AB1, TAGLN2, SNAP23, DSP, DHX36, TUFM, NAA38, RAB33B, STAT5B,
LETM2, PPP1CC, LIN28A, LMNB1, DYNC1LI1, RPL7, NDUFA5, MRPS16, MYH10, MCM7, RPL34, VDAC1, ANP32B, EIF2AK2, SRSF3, RAB35, PTPN11, SCAMP3, RAVER1, BCAP31, EIF3F, RFC2, H2BC12L, EIF3H, AIMP1,
TSLIG1, GMPPA, MRTO4, SLC25A12, EXOSC1, FAM120A, CDK2AP1, RPS15A, ABHD10, XRCC6, TCERG1, PEF1, MAP1B, SLC1A3, EXOSC6, PGAM5, RPLP1, LUC7L2, SAFB2, AUP1, SMARCC1, ATP6V1G2, SQSTM1, MYL12B, STUB1,
LDHA, MYBBP1A, MAPK13, P4HB, DHRS2, TOR1B, MRPL13, GRWD1, NXF1, TUBB6, EIF4E, GOLGA7, CPS1, RCC1, DHRS7, SRRM2, LYPLAL1, NUP188, RO60, DDX56, TBC1D2B, HNRNPM, YWHAH, DGAT2L7P, GFER,
HK2, KBTBD6, COPB1, KRT6B, TCP1, RPL18A, PKP3, RECQL4, HSPD1, ALDH2, SF3B5, ATP5PF, H1-0, CPSF6, FAR1, RPS12, PRPF40A, FTO, PSMA6, H2AX, CUL3, SRRT, HNRNPAB, CSNK1A1, CSNK1A1L,
EIF5A, RPL13, PRKCZ, MACROD1, CCT5, SAFB, LARP4, CALR, IPO7, TUBB, TUBB1, ANAPC1, ACADM, UBL5, PRPH, CAP1, RPL30, BCAS2, MPP2, RPS15, SEC23A, HPRT1, ALYREF, PDHB, COASY,
S100A11, FGFBP1, UBA5, DNAJA2, SLC3A2, PSMD2, EMG1, TNRC6B, KRT17, TARDBP, PNPLA6, MSN, MTIF3, U2AF2, GNB1L, NQO1, GSN, MME, POLR1C, RPL24, RPL10L, RPL8, PURA, HSPA1L, U2AF1,
HLA-B, UFL1, H2AC4, RPS25, LCK, NDUFAF3, RPS7, RPS9, ACSM3, MCC, RPL5, FKBP8, GTF3C3, IGF2BP3, PLEC, EIF3C, EPB41, LLGL1, HERC2, CSTB, KRT71, VTA1, ARL2, YTHDC2, SIPA1,
RNMT, KPNA2, ZCCHC8, ZNF207, GYS1, SRSF4, MRPL19, RBM14, CKAP4, SMC1A, NACA, PSMA2, PCBD1, RANBP6, GLO1, AMPD1, TOMM34, GNB3, ATP5MF, XPO5, RDX, DHX15, PCM1, PSMC3, GTF3C5,
SUB1, YWHAZ, NAP1L4, ETF1, DECR1, GM2A, HADHA, HBE1, CLIC5, HNRNPH2, RPS5, RPS2, PSMB2, FAU, RPLP0, PLOD1, SERTAD4, EXOSC9, MACF1, YTHDF2, CLTA, ADAMTSL4, TM9SF2, ATG7, SSB,
NIP7, AGBL1, PRDX2, SLC25A3, PI4KA, CYCS, IMPDH2, SLC25A13, MDH2, RBM34, ECPAS, SOX15, EXOSC4, USP7, SKA2, SKP1, STAU1, MYL4, PPP2R2B, SSRP1, FLG, GCN1, RBBP4, UBR4, VCP,
VCAM1, RBM39, SNRNP70, PYCR2, NDUFB8, IGSF8, COX4I1, TFB2M, AFDN, GH1, KRT77, PDXK, SLC25A11, TOP1, DNAAF4, PEBP1, LGALS1, FAM162A, HNRNPA0, EIF4B, IPO4, SYK, KRT1, GLUD1, HNRNPC,
AGO1, RPS4X, FN1, LYAR, RPL31, EIF1B, PRPF8, TSLIG3A, VHL, SEC61A1, LMAN2, KRT3, TTBK2, CDSN, HNRNPU, PTGES2, SV2A, MAP1S, ZNF346, PTRH2, LRRC59, TUBA4A, SNRNP200, MGMT, COMT,
AK2, POP1, WBP2, MBNL1, RPL10, DPM1, SF3A3, DDX42, TKT, CYB5R3, LDHB, FANCD2, SEPTIN7, SUMF2, MICU1, PSMC5, RBM3, NELFE, LARS1, ACOT9, CAPNS1, PPP4C, MRPS9, NEDD4, PGRMC2,
HSD17B12, ZFR, H2AC1, FLOT2, TMC1, DOK7, NOP9, SEC61B, MCM5, PPA1, EIF4G2, KRT31, CCT4, DHX9, RPS10, GTF3C1, THOC6, HMGB2, GADD45GIP1, EIF3K, YWHAE, NSMAF, TTC1, RPL3, XPNPEP3,
PRMT1, PGAM2, SGO2, RRP1, PRKCB, SRSF7, SYNCRIP, MLF2, UBC, ATP5F1C, DLD, GPC4, PNP, PSMD9, TUBB4B, MMP2, ALDH18A1, TMED10, CMBL, BSG, NAT10, TF, IQGAP1, PSMG2, MRM1,
CTSH, DDX17, NUP153, RPS27, SUGP2, PKP1, VARS2, HNRNPD, MAP1A, EIF2S2, RTCB, ACAT1, GTF2F1, MRPL23, BCL2L2-PABPN1, RPS8, P4HA2, DLAT, BAG6, GABARAPL1, SSR4, DARS1, NKRF, DDX5, TBC1D15,
RPL29, HSPG2, SULT1A2, TRIM21, GIGYF1, EIF3D, KHDRBS1, RFT1, PPID, UBB, ANXA6, HEXA, SNAP29, FASTKD2, MAP7, CHMP2A, PAFAH1B3, EZR, ALG1, ALDH3A2, GNAI2, MOV10, FLG2, RAE1, PRRC2C,
KRT14, BZW2, LANCL1, GRSF1, LSM12, KRT82, NUP93, ANXA5, NAXE, CAPN1, TOMM22, MAP4, SDHB, GPC6, CHMP4B, IGHG2, SLC25A4, NDUFAF4, PDCD5, PRPF6, GLA, ACTR3, YBX1, ADCY5, TTLL12,
SRI, TALDO1, RBM4B, SEC31A, CSNK2A1, TEFM, EEF1G, KARS1, NUCLEOLIN, RPL23A, SART1, FUBP1, HNRNPDL, SUGT1, POLR1A, CDC5L, AIMP2, TOX4, EIF5, PSMB5, KRT10, PIP, ACTA2, ATXN10, COX6C,
ANXA7, WDR11, GANAB, COX5A, PAIP2, RPS19, PRKCSH, HSP90B1, ATAD3A, RAB10, MRPS6, POLD1, NCBP1, PSMB3, KYAT3, ATP5PD, BTF3, PFN1, STK3, STRBP, GDI2, UBE2M, ZNF326, WDR48, EIF4G1,
RPS13, MYL6, BZW1, PDHA1, YWHAQ, UQCRC1, ITGA5, CAD, MRPS28, HACD3, POF1B, SNX3, ANKRD17, PSMD3, VAT1, ATP5F1B, SRSF6, EWSR1, UBE2N, ZNG1F, DHX30, PSMA7, CSTA, SEC23B, SKA1,
ILF3, NDUFS3, DDX1, RPF2, ELOC, TUBB2A, DNAJA1, CYP2C8, TRAP1, HMGB1, RPL26, HIBCH, PRKAG1, PYCR1, RAB3GAP2, ACTBL2, ULK2, RPTN, SERPINB2, RAC2, TYMS, SLC37A4, MTREX, RBMXL2, TTC9C,
NDUFA13, LETM1, C8orf33, USP10, TUBA1B, PDCD10, MSI2, ABCF1, PRPF4, VAMP8, CHCHD3, WDR62, RABGGTB, MCCC2, TEX10, NAPA, IRAK1, SMURF1, NDUFA2, DHX57, APOBEC3B, KEAP1, MTA2, KLHL12, PPP1CB,
PC, STRAP, XRN2, DKC1, CLPX, KRT6A, AKAP1, MIEN1, KRT4, ZC3H15, POLR2I, XPO1, GFAP, MTPN, UTP3, NHP2, CBR3, MRPS34, ARPC4, ACTB, STBD1, EXOSC10, ATG3, PCBP2, CORO1B,
ATP1B3, NSUN2, EMD, HSD17B4, TAF15, SF3B4, LGALS7B, POFUT2, NOLC1, STOM, SERBP1, SEPTIN11, SLK, LRBA, NUP210, TPM3, FNIP1, PPP3CB, BAG2, DPY30, PFDN2, RCBTB1, FARSB, MCM2, GTF2I,
BAX, TARS1, TSR2, ANXA1, PPIH, RPL13A, SPTLC1, PRPS2, VPS35, FTSJ3, FYCO1, ACTC1, IRGQ, MACROH2A1, KRT81, TFG, WDR36, HARS1, PSMB6, AHCY, TENM3, AGFG1, IFI16, PYGL, RPL23,
CORO1C, HES4, WDR45B, PIN1, MRPS14, CCT7, CHLSN, DAP3, PES1, SRSF2, POFUT1, ESYT2, CCT6A, HNRNPLL, PFKL, DCD, FANCI, ACTR2, HNF4A, VDAC3, PRMT5, LRRC47, RPL17, YES1, PGRMC1,
GRB2, SET, NONO, KRT33B, ARL8A, CAPZA1, NUFIP2, STIP1, RPL28, TJP1, PSMD11, NOM1, KRT5, EPS15L1, STK4, RPS18, QKI, MTHFD1, ACLY, ARAP1, RUVBL1, PSMB4, ALDOC, DNM2, KRT85,
ATP1A1, ITGA4, PDLIM5, CAND1, ANXA2, GALK1, NOP56, PELP1, TIMM23, CSDE1, KIFBP, CCT3, ACO2, LSM3, PRKD1, ESD, SEPTIN2, CPT2, TIMM50, MYH9, GSTO1, ACACA, MRPL43, MRPL12, ATG16L1,
ARG1, RAB14, DUT, ZC3HAV1L, HNRNPK, SLC25A5, GNAI3, FLNA, PARP1, EIF4H, ATP2A2, NCAPD3, CYP4Z2P, SFPQ, LGMN, RBM28, DIAPH1, H1-10, DSG4, PSMA4, NCOA7, RPS28, DSC2, UBQLN2, ESF1,
DAD1, RPA1, EIF2S3, EED, DNAJC11, CLU, SF1, TK1, PRPF19, ATP5F1A, HSD17B10, CKB, RPLP2, FKBP10, RAB15, NOP58, S100A4, RAB1B, ABHD12, TOMM70, CHCHD1, PSME3, MPG, OSBPL8, AKR7A2,
AP2B1, SRPRA, TNPO3, KRTCAP2, RPL21, NRDC, BDH2, RPL27A, ILF2, RPN2, RAB1A, VAPA, AP2M1, TRMT112, MOGS, SERPINB3, H2BC21, G3BP2, SNRPB2, LRRC15, RBM26, IARS1, CLPB, ENO2, CYB5B,
DDB1, RPS16, RPL35, GP1BB, ZC3HAV1, CHP1, MKI67, PICALM, SMAP2, TOR1A, GEMIN5, SCAP, SSR3, LMAN1, STX4, PDIA6, SNRPE, NOA1, ZC3H11A, IST1, ST13, SRSF1, SACM1L, UBA52, ZCCHC3,
ZMPSTE24, CBS, RAB11B, THOC2, IQSEC1, KRT18, PRKDC, SF3B1, DDX23, FLOT1, SHMT1, ARCN1, ZC3H4, COX17, KRT9, PFKP, HADHB, DDX39B, RBM17, HNRNPA1, S100A9, NOP14, EPRS1, RNASEH1, DAZAP1,
DSG1, CCAR1

Link: http://www.ncbi.nlm.nih.gov/gene/1933
